# regulation of AMPA receptor activity (GO:2000311)

Organism: Caenorhabditis elegans
Source: WormEnrichr library Coexpression Predicted GO Biological Process 2018
Set type: genes predicted for the term from their co-expression with genes already linked to it

Genes (75):
ags-3, aps-2, arf-1, arl-8, ast-1, atg-5, bath-43, blos-1, blos-2, blos-4, bra-1, C09G1.4, ccnk-1, cfap-20, cfim-1, cic-1, cki-2, cks-1, cmk-1, daf-19, dhfr-1, dhhc-1, dlc-1, dpy-30, dsbn-1,
E02A10.3, elof-1, emc-6, emg-1, F25G6.8, flwr-1, gfl-1, hsb-1, irk-1, K03A1.4, lgc-57, lgg-2, lin-11, lsm-1, lsm-8, madf-2, mbk-2, memb-1, mif-3, mig-2, mps-1, mrg-1, mvb-12, nxt-1, odr-2,
phip-1, pigu-1, rab-14, rab-8, rabr-1, rgs-3, sam-4, ser-2, skr-1, sms-2, snpn-1, snt-3, sorf-1, spcs-1, srh-271, sro-1, taf-10, taf-12, twk-23, ubc-16, unc-30, unc-4, vhl-1, W09G3.8, Y57G11C.33
